stromal corneal dystrophy
Homo sapiens, GenCC gene-disease validity submissions

Identifier: MONDO:0020213

Genes (1):
- SPARCL1 (SPARC like 1): limited (autosomal dominant, Ambry Genetics)
